CFAP57 (Homo sapiens): relations recorded in MSigDB transcription factor motif sets

CFAP57 has its expression controlled by ELK1; ETS1; GABPA; GABPB2; MYC; REPIN1; RFX1.